Organism: Homo sapiens
Source: Harmonizome dataset Pathway Commons Protein-Protein Interactions
Set type: interacting protein
Association: protein-protein associations from low-throughput or high-throughput protein-protein interaction data
Measurement: association by data aggregation

Genes (1123):
AATF, ABCD3, ABI1, ABL1, ABR, ACADM, ACADS, ACAP2, ACIN1, ACSF2, ADGRF5, ADH5, ADNP, ADRM1, AFG3L2, AGK, AGPAT5, AGPS, AHCTF1, AHR, AIFM1, AKAP11, AKAP8, AKAP8L, AKT1,
ALB, ALG5, ALPI, ANAPC2, ANAPC7, ANKFY1, ANXA6, ANXA9, AP1AR, AP1S1, AP2A1, AP2A2, AP2B1, AP2M1, AP3B1, AP3D1, AP3M1, AP3S1, APC2, APPL2, AR, ARAF, ARAP3, ARCN1, ARF6,
ARFGEF1, ARFGEF2, ARFRP1, ARHGAP1, ARHGAP17, ARHGAP18, ARHGAP8, ARHGEF1, ARHGEF10L, ARHGEF2, ARHGEF26, ARID3B, ARID4A, ARID4B, ARID5B, ARL15, ARL2, ARL5A, ARL6IP1, ARL8B, ARNT, ASF1A, ATAD2, ATAD3A, ATAD3B,
ATF2, ATG2B, ATG3, ATP1A1, ATP2A2, ATP2A3, ATP6V0C, ATP6V1A, ATP6V1B2, ATP6V1C2, ATP6V1D, ATP6V1E1, ATP6V1H, ATR, AURKB, BAG1, BAG2, BAIAP2, BAZ1B, BBX, BCAP31, BCL11A, BCL11B, BCLAF1, BCR,
BDH1, BDP1, BEND3, BIN1, BIRC5, BLOC1S1, BLOC1S2, BLOC1S4, BMAL1, BNC2, BNIP1, BRCA1, BRF1, BRMS1, BRMS1L, CAB39, CABIN1, CAD, CALM1, CALR, CALU, CASK, CASP10, CASP2, CASP3,
CASP6, CASP7, CASP8, CASP9, CBFA2T3, CBX1, CBX3, CBX4, CBX5, CCDC8, CCDC9, CCNA1, CCNA2, CCNB1, CCNC, CCND1, CCND2, CCND3, CCNE1, CCNE2, CCNT2, CCT3, CCT4, CDC16, CDC23,
CDC27, CDC42, CDC42BPB, CDC42BPG, CDC42SE2, CDC6, CDIPT, CDK1, CDK11A, CDK14, CDK2, CDK2AP1, CDK3, CDK4, CDK5, CDK6, CDK9, CDKN1A, CDKN1B, CDKN1C, CDKN2A, CDT1, CDYL, CEBPA, CEBPB,
CEBPD, CEBPE, CEBPZ, CHD3, CHD4, CHEK1, CHEK2, CHMP6, CHP1, CIB1, CISD2, CKAP5, CLASP1, CLASP2, CLCN7, CLN5, CLPB, CLTA, COG3, COG4, COG5, COPB1, COPB2, COPE, COPZ1,
CPLX1, CPT1A, CREBBP, CREG1, CSNK1D, CSNK2A1, CSNK2A2, CSNK2B, CTBP1, CTBP2, CTNNA1, CTNNB1, CTSA, CUX1, CWC27, CYP27B1, DCAF7, DCTN2, DDB1, DDX20, DDX21, DDX27, DDX41, DGKQ, DGKZ,
DHCR7, DHFR, DHX33, DHX9, DIAPH1, DICER1, DKC1, DNAJA1, DNAJA2, DNAJA3, DNAJB11, DNAJB2, DNAJB6, DNM1L, DNMT1, DNMT3A, DNTTIP1, DNTTIP2, DOCK1, DOCK5, DOCK8, DOP1B, DTNBP1, DUSP3, DYNC1I2,
DYNC1LI1, DYNC1LI2, DYNLL1, DYNLL2, DYNLRB1, DYRK1A, DYRK1B, E2F1, E2F2, E2F3, E2F4, E2F5, E4F1, EBNA1BP2, ECSIT, EEF1A1, EFTUD2, EGF, EGFR, EHD1, EHD4, EHMT2, EID1, ELF1, ELMO3,
EMSY, ENAH, ENC1, ENOX2, EP300, EP400, EPB41L2, EPB41L5, EPHB2, EPO, ERBB3, ERBIN, ERGIC1, ERGIC2, ERLIN2, ESD, ETV5, EXOC1, EXOC2, EXOC3, EXOC4, EXOC5, EXOC6, EXOC7, EXOC8,
EXPH5, FAM117A, FAM117B, FAM53C, FERMT1, FGD3, FGD4, FIG4, FLII, FNBP1L, FNTA, FNTB, FOS, FOXK1, FOXM1, FRK, FZR1, GADD45GIP1, GALC, GAPVD1, GATA1, GATAD1, GATAD2A, GATAD2B, GBA1,
GBF1, GCFC2, GCN1, GDI2, GEMIN2, GEMIN4, GLCCI1, GM2A, GMPS, GNA11, GNAQ, GOLGA7, GOLIM4, GOLPH3, GOLPH3L, GOLT1B, GOPC, GOSR1, GOSR2, GPAM, GPD2, GPRC5A, GPS2, GRTP1, GSE1,
GSK3B, GSR, GTF2H1, GTF2H4, GTF3C1, GTF3C2, GTPBP1, GTPBP2, H1-0, H1-1, H1-10, H1-2, H1-3, H1-4, H1-5, H2AB1, H2AC14, H2AC19, H2AC20, H2AC4, H2AC6, H2AC7, H2AX, H2AZ1, H2BC1,
H2BC11, H2BC12, H2BC12L, H2BC13, H2BC14, H2BC15, H2BC17, H2BC21, H2BC26, H2BC3, H2BC5, H2BC7, H2BC9, H3-3A, H3-4, H3C15, H3C2, H4C6, HADHA, HAUS1, HAUS3, HAX1, HBP1, HDAC1, HDAC11,
HDAC2, HDAC3, HDIP1, HEATR1, HELLS, HGS, HHIP, HIF1A, HIP1, HIP1R, HIRA, HJURP, HLA-B, HLTF, HMG20A, HMG20B, HMGA1, HMGA2, HMGB1, HNF4A, HNRNPU, HOOK1, HOOK2, HSD17B12, HSPA5,
HSPA6, HSPA8, HSPA9, HTT, HUWE1, ID2, IDH2, IFI16, IGF2BP3, IK, IKZF1, IKZF2, ILK, IMMT, IMPA1, ING1, ING2, INS, INTS3, INTS5, INTS6, IRF3, IRF9, IST1, ITGB1,
ITPK1, JAK1, JMY, JPT1, JUN, KAT2A, KAT2B, KAT5, KAT8, KDM1A, KDM2A, KDM4A, KDM5A, KDM5B, KHDRBS1, KIAA0232, KIF11, KIF5B, KLC1, KLC2, KLC4, KMT5B, KMT5C, KNTC1, KPNA1,
KPNA3, KPNA4, KPNA6, KRT1, KRT14, KRT9, L3MBTL1, L3MBTL2, L3MBTL3, LACTB, LAMP1, LAMP2, LAMTOR3, LANCL1, LBR, LDB1, LEMD3, LIN37, LIN54, LIN7C, LIN9, LMNA, LMO2, LRBA, LRPPRC,
LSG1, LYL1, LYN, LZTS2, MAD2L1, MAGEA11, MAGEF1, MAIP1, MAP1S, MAP2K2, MAP2K3, MAP2K4, MAPK1, MAPK13, MAPK14, MAPK3, MAPK8, MAPK9, MAPKAPK2, MATR3, MAVS, MBD2, MBD3, MCCC2, MCM2,
MCM3, MCM4, MCM5, MCM6, MCM7, MCM8, MDM2, MDM4, MDN1, MEF2C, MIDEAS, MIER1, MIER2, MIER3, MITF, MLF2, MNAT1, MNDA, MOB1B, MON2, MORF4L1, MORF4L2, MOSPD2, MRFAP1, MRPS18B,
MSH2, MSH6, MSL3, MT1G, MTA1, MTA2, MTA3, MTBP, MTOR, MVB12A, MVP, MYBBP1A, MYC, MYCBP2, MYO1B, MYO1C, MYO6, MYOD1, MYOF, NAAA, NAGLU, NAPA, NAPG, NAT10, NCAPD3,
NCAPG, NCAPG2, NCAPH2, NCOA6, NCSTN, NDC80, NDUFA10, NDUFS1, NEDD1, NEFM, NEK6, NEK9, NEU1, NF1, NF2, NFIX, NIBAN2, NKIRAS2, NOC2L, NOLC1, NOP2, NOP56, NOTCH1, NOTCH3, NPLOC4,
NPM1, NRAS, NSF, NTMT1, NUCLEOLIN, NUDC, NUMA1, NUP133, NUP153, NUP205, NUP85, NUP93, NUP98, OAZ2, OBI1, ORC1, ORC2, ORC3, ORC4, ORC5, ORC6, OSBP, OSBPL11, OSBPL3, OSBPL8,
OXSR1, PA2G4, PABPN1, PACSIN2, PARP1, PAX2, PAX5, PAX6, PAX8, PAXBP1, PCLO, PCTP, PCYOX1, PDCD11, PDCD4, PDS5A, PDS5B, PDZD8, PELP1, PES1, PFDN2, PFDN5, PFDN6, PGAM5, PGAP1,
PHB1, PHF12, PHF21A, PHIP, PHLDA2, PHLDA3, PICK1, PIK3R1, PIK3R3, PIK3R4, PITPNA, PITPNM1, PLA2G12A, PLA2G4A, PLEK2, PLEKHA1, PLEKHF2, PLIN3, PMF1, PML, PMM1, PNN, PNO1, POLA1, POLG,
POLR2A, POLR2B, PPA1, PPAN, PPARG, PPIA, PPM1B, PPP1CA, PPP1CB, PPP1CC, PPP1R3F, PPP2CA, PPP2CB, PPP2R1A, PPP2R1B, PPP2R2A, PPP2R3B, PPP6R1, PPP6R3, PPT1, PPT2, PRDM2, PRKAA1, PRKAB1, PRKACA,
PRKAG1, PRKAR1A, PRKAR2A, PRKCB, PRKDC, PRKRA, PRMT2, PRPF6, PSAP, PSEN1, PSMA7, PSMC4, PSMD10, PTGES3, PTK2, PTK2B, PTP4A1, PTPN1, PTPN4, PTPN6, PTPN9, PURA, PWWP2A, RAB13, RAB18,
RAB1A, RAB1B, RAB20, RAB21, RAB25, RAB2A, RAB35, RAB3GAP2, RAB43, RAB5A, RAB5B, RAB7A, RAB8A, RAB9A, RABL2A, RAC1, RACK1, RAF1, RALA, RALB, RANBP1, RANGAP1, RAP1A, RAP1GDS1, RAP2B,
RBAK, RBBP4, RBBP5, RBBP7, RBBP8, RBBP9, RBL1, RBL2, RBM12B-AS1, RBM14, RBM22, RBM28, RBM34, RBP2, RBSN, RBX1, RCN1, RCN2, RCOR1, RCOR2, RCOR3, REPS1, RERE, RFC1, RHEB,
RHOA, RHOF, RHOG, RHOT1, RHOT2, RIC8A, RIF1, RIN1, RING1, RINT1, RMND1, RNF169, RNF40, ROCK1, RPS27L, RPS3, RPS6KA1, RPS6KA3, RPS6KA4, RPS6KA5, RRAS, RRAS2, RREB1, RRP12, RSU1,
RUFY1, RUNX1, RUNX2, SACM1L, SAFB, SAP130, SAP30, SAP30L, SCAMP1, SCAMP2, SCAMP3, SCAMP4, SCARB2, SCD, SCFD2, SCYL1, SDF4, SEC16A, SEC22B, SEC31A, SEC61A1, SEC61B, SEC61G, SEL1L, SELENBP1,
SEPTIN10, SEPTIN11, SEPTIN2, SEPTIN4, SEPTIN7, SEPTIN8, SEPTIN9, SERPINB2, SETD7, SF3A1, SF3B2, SFMBT1, SFT2D2, SGK3, SH2D3A, SH3BP1, SH3GL2, SH3GLB1, SH3GLB2, SHD, SHOC2, SIGMAR1, SIN3A, SIN3B, SINHCAF,
SIPA1L1, SIPA1L2, SIPA1L3, SIRT1, SIRT2, SIRT3, SIRT4, SIRT5, SIRT6, SIRT7, SKI, SKIL, SKP1, SKP2, SLC16A3, SLC1A2, SLC25A10, SLC25A3, SLC25A4, SLC25A42, SLC25A5, SLC25A6, SLC27A4, SLC2A1, SLC30A9,
SLC67A1, SMAD2, SMAD4, SMARCA1, SMARCA2, SMARCA4, SMARCB1, SMC1A, SMC2, SMC3, SMC4, SMN2, SMPD1, SMPD2, SMPD3, SMPD4, SMYD2, SNAP23, SNAP29, SNAPC1, SNAPC3, SNAPIN, SNF8, SNTB2, SNW1,
SNX1, SNX12, SNX13, SNX14, SNX15, SNX17, SNX2, SNX27, SNX3, SNX4, SNX5, SNX6, SNX7, SNX8, SNX9, SON, SOX7, SP1, SP3, SPC25, SPI1, SPIB, SRPRA, SRRM2, SSBP2,
SSBP3, STAG1, STAM, STARD7, STAT1, STAT3, STAT5A, STAT5B, STAT6, STEAP3, STK38, STK39, STOML2, STT3A, STX12, STX17, STX18, STX3, STX4, STX5, STX7, STXBP2, STXBP3, SUDS3, SUGT1,
SUMO1, SUMO2, SUN2, SUV39H1, SYK, SYNE2, SYNJ2BP, TAF1, TAGLN2, TAL1, TAOK1, TAOK3, TAP1, TAP2, TBC1D1, TBC1D10B, TBC1D15, TBC1D17, TBC1D4, TBC1D9B, TBK1, TBL1XR1, TBP, TCERG1, TCF12,
TCF3, TCF7L2, TCP10L3, TECR, TELO2, TFAP2A, TFDP1, TFDP2, TFIP11, TFRC, TGFBRAP1, TGM2, THOC1, THRAP3, TJP2, TLN1, TM9SF1, TMED1, TMEM33, TMPO, TNFAIP8, TNK1, TNRC18, TNXB, TOP2A,
TP53, TP73, TRAP1, TRAPPC3, TRAPPC4, TRAPPC5, TRERF1, TRIM23, TRIM27, TRIM28, TRIP11, TRMT13, TRMT61A, TROAP, TRRAP, TSC1, TSG101, TTC19, TTC27, TTF2, TTI1, TTK, TUBGCP2, TXLNA, TYMS,
UBA52, UBC, UBE2I, UBN1, UBR4, UBR5, UBTF, UHRF1, UHRF2, UNC93B1, URGCP, USE1, USO1, USP11, USP4, USP7, USP9X, UTP14A, UTP18, UTP4, UTP6, UXT, VAC14, VAMP3, VAPA,
VAPB, VASP, VBP1, VDR, VEGFA, VPS11, VPS16, VPS18, VPS25, VPS26A, VPS28, VPS29, VPS33A, VPS33B, VPS35, VPS36, VPS37B, VPS39, VPS45, VPS51, VPS52, VRK1, VTA1, WASH2P, WASHC4,
WASHC5, WDFY1, WDFY3, WDR33, WDR36, WDR5, WDR6, WDR74, WLS, WRN, WRNIP1, XAB2, XPO4, XPO7, XPOT, XRCC5, XRCC6, YBX2, YBX3, YIF1A, YKT6, YLPM1, YWHAE, YY1, ZBED4,
ZBTB16, ZBTB2, ZBTB7A, ZC3H11A, ZFPL1, ZFR, ZMYM2, ZMYM3, ZMYND8, ZNF148, ZNF217, ZNF300, ZNF326, ZNF512B, ZNF516, ZNF521, ZNF592, ZNF609, ZNF638, ZNF687, ZNF827, ZW10, ZWILCH

Gene set: RB1
retinoblastoma 1. The protein encoded by this gene is a negative regulator of the cell cycle and was the first tumor suppressor gene found. The encoded protein also stabilizes constitutive heterochromatin to maintain the overall chromatin structure. The active, hypophosphorylated form of the protein binds transcription factor E2F1. Defects in this gene are a cause of childhood cancer retinoblastoma (RB), bladder cancer, and osteogenic sarcoma. [provided by RefSeq, Jul 2008] (NCBI Entrez Gene Database, 5925)
Link: http://www.ncbi.nlm.nih.gov/gene/5925
